Organism: Danio rerio
Source: Gene Ontology annotations
Aspect: cellular component
Evidence codes: IBA biological aspect of ancestor; IC inferred by curator; IDA direct assay; IEA electronic annotation; IPI physical interaction; ISS sequence or structural similarity; TAS traceable author statement

Genes annotated directly (17):
- bmal1a (basic helix-loop-helix ARNT like 1a): part of, IDA PMID:15591021; IEA
- bmal1b (basic helix-loop-helix ARNT like 1b): part of, IPI with npas2 PMID:12354100; IEA
- clocka: part of, IDA PMID:15591021; IEA
- cry1a: part of, IPI with bmal1b, npas2 PMID:12354100
- epas1a (endothelial PAS domain protein 1a): part of, IEA; IBA
- foxh1 (forkhead box H1): part of, TAS PMID:28887217; IEA
- mafga: part of, IDA PMID:15207702
- mafk: part of, IDA PMID:15207702
- nfe2 (nuclear factor, erythroid 2): part of, IDA PMID:12388799; IDA PMID:15207702
- ptf1a: part of, ISS
- smad2 (SMAD family member 2): part of, TAS PMID:28887217; IEA
- smad4a (SMAD family member 4a): part of, TAS PMID:28887217; IEA
- sox19a: part of, IC PMID:16408288
- sox19b: part of, IC PMID:16408288
- sox1a: part of, IC PMID:16408288
- sox1b: part of, IC PMID:16408288
- sox2: part of, IC PMID:16408288

Genes annotated directly: part of, IEA (27):
- ahr1a (aryl hydrocarbon receptor 1a)
- arnt (aryl hydrocarbon receptor nuclear translocator)
- arnt2 (aryl hydrocarbon receptor nuclear translocator 2)
- bmal2 (basic helix-loop-helix ARNT like 2)
- clockb
- e2f1
- e2f2
- e2f3
- e2f4
- e2f5
- e2f6
- e2f7
- e2f8
- hif1al (hypoxia inducible factor 1 subunit alpha, like)
- nfyba
- npas2 (neuronal PAS domain protein 2)
- pbx1b (pre-B-cell leukemia homeobox 1b)
- smad1 (SMAD family member 1)
- smad10a (SMAD family member 10a)
- smad4b (SMAD family member 4b)
- smad5 (SMAD family member 5)
- smad6a (SMAD family member 6a)
- smad9 (SMAD family member 9)
- taf4 (TATA-box binding protein associated factor 4)
- taf4b (TAF4B RNA polymerase II, TATA box binding protein (TBP)-associated factor)
- taf4l (TATA-box binding protein associated factor 4 like)
- tfdp1b

Genes annotated directly: part of, IBA (33):
- atf7ip
- crebbpa (CREB binding lysine acetyltransferase a)
- dachb (dachshund b)
- ep300a (EP300 lysine acetyltransferase a)
- ep300b (EP300 lysine acetyltransferase b)
- gps2 (G protein pathway suppressor 2)
- hif1al2 (hypoxia inducible factor 1 subunit alpha, like 2)
- jund
- ldb1a (LIM domain binding 1a)
- ldb2a (LIM domain binding 2a)
- med23 (mediator complex subunit 23)
- med25 (mediator complex subunit 25)
- mideasa (mitotic deacetylase associated SANT domain protein a)
- mideasb (mitotic deacetylase associated SANT domain protein b)
- nfatc2a (nuclear factor of activated T cells 2a)
- nfatc2b (nuclear factor of activated T cells 2b)
- npas4a (neuronal PAS domain protein 4a)
- npas4l (neuronal PAS domain protein 4 like)
- nr4a3 (nuclear receptor subfamily 4, group A, member 3)
- rcor2 (REST corepressor 2)
- rcor3 (REST corepressor 3)
- si:cabz01071907.1 (si:cabz01071907.1)
- si:ch211-13c6.2 (si:ch211-13c6.2)
- si:ch211-207i20.3 (si:ch211-207i20.3)
- si:ch73-59f11.3 (si:ch73-59f11.3)
- si:zfos-128g4.1 (si:zfos-128g4.1)
- six1a (SIX homeobox 1a)
- six1b (SIX homeobox 1b)
- skor1b (SKI family transcriptional corepressor 1b)
- tcf12
- tle3a (TLE family member 3, transcriptional corepressor a)
- tle3b (TLE family member 3, transcriptional corepressor b)
- yy1b

Further genes annotated to more specific terms (109):
ascl1a, ascl1b, atf4a, bcl9l, bdp1, brf2, cbfb, ccnd1, ccnh, chd3, chd4a, chd4b, creb1b, crema, crsp7, depdc1, drap1, ercc3, gatad2ab, gatad2b, gtf2e1, gtf2f2a, gtf2h3, gtf2h5, gtf3c1,
gtf3c2, gtf3c3, gtf3c4, gtf3c5, hdac1, hdac3, insm1a, insm1b, insm2, lin52, lin9, max, mbd1a, mdm4, med14, med15, med17, med18, med20, med31, med4, med6, med8, med9, mef2ca,
mta1, mta2, myca, mycb, myf6, myod1, nfya, nfyal, nr1h3, nr1h5, nr5a2, pou2f2b, pou2f3, pou3f1, pou3f2b, pou3f3a, pou3f3b, pou4f3, pou5f3, pou6f1, pou6f2, pparaa, pparda, prdm10, pygo2,
raraa, rarab, rarga, rargb, rbbp4, rbbp7, rxraa, rxrab, rxrba, rxrbb, rxrga, rxrgb, snapc4, stat1b, stat2, stat3, stat4, taf1, taf1a, taf1b, taf2, taf3, taf6l, taf8, taf9,
tbl1xr1a, tbl1xr1b, tbp, tcf7l1a, tcf7l1b, thraa, thrb, trip6, zgc:162472

GO term: transcription regulator complex
A protein complex that is capable of associating with DNA by direct binding, or via other DNA-binding proteins or complexes, and regulating transcription.
Identifier: GO:0005667
Parent terms: is a protein-containing complex
Child terms with annotated genes: RNA polymerase I transcription regulator complex (2); NuRD complex (11); transcription repressor complex (13); snRNA-activating protein complex (1); RNA polymerase II transcription regulator complex (94); RNA polymerase III transcription regulator complex (8)
